Organism: Homo sapiens
Source: ChIP-Atlas target genes
Method: ChIP-seq peaks within 5 kb of the transcription start site, averaged over public experiments; at most 1,000 genes are listed

Genes ranked by mean peak score (250):
NRARP, SRRM4, MTF2, CNOT3, ZNF775, FAM227A, CBY1, TMPRSS7, PTMA, INSM1, HDAC9, HMGB1, CYB5R1, PIPOX, DUX4, SNTG2, TES, MED25, FUZ, SMCO1, TASP1, ESRP1, NIBAN2, FRG2, SEMA3C,
DNMT3B, NDUFS5, ID2, MAMDC2, SH3BP4, HGS, ARL16, NTMT2, SACS, PRSS2, TIA1, CDC27, RIIAD1, CELF3, MARCKS, GRK6, PAPOLG, ONECUT2, ZNF195, ZMAT4, PLPP2, PHF5A, EHF, AXDND1, ACO2,
CEP41, TMX4, KIAA0319, SPAAR, KLF7, UTS2R, KNTC1, CAPRIN1, TOMM40, PDIA4, CCT2, BFSP1, FRYL, TSLIG1, RBBP4, SOCS3, SNTB1, SLA2, ZSCAN2, SFPQ, POLB, MGST3, TTYH1, SHISA9, IRF2BP2,
ST18, HEG1, TNRC18, LOC100129484, PGK1, FRG2C, ASMTL, SPATC1L, ETV1, RIMBP2, MTRNR2L1, GAB2, TESC, DGKB, ARHGEF19, FBXL19, CUEDC1, PRLHR, AGMO, SNX16, NAV2, GPSM3, RGPD2, RGPD1, LIG4,
ABHD13, ZNF304, SLCO5A1, TUBB, MDC1, GOLGA7, MYCL, RSPRY1, PSME3IP1, SORT1, SIX2, CBX6, KHDRBS1, TUBA1C, KDM2A, KRT8, MAT2A, EIF1, SMS, MTRNR2L8, DDX3X, ZC3H14, SAXO1, RRAGA, AGO1,
ADNP, LRATD2, PPP1R14D, CHD7, PER2, CPD, ZFC3H1, THAP2, SCGB1D1, ESRRA, DPYSL3, CATSPERZ, VEZT, MUC1, FGD6, NUAK1, SLC7A14, SNAPC3, GET3, BZW2, ANKMY2, NDUFB5, MRPL47, ZPR1, TEX101,
KMT2B, DPP3, SDCCAG8, PMF1-BGLAP, PMF1, CEP170, SKAP2, SYNPO, HOXB4, HOXB3, MMP3, ARID2, ZNF84, SYBU, SRSF7, H2BC4, H2AC6, TSPAN13, NRCAM, DNMBP, HNRNPU, OR51G2, YLPM1, UBA5, IL31,
TMEM205, RAB3D, CCDC159, ZBTB45, GREB1, CYP21A2, PPME1, C2CD3, TRAF5, SPRR1B, PARVG, FIGNL2, PIN4, NYAP2, ITPRID1, ZBTB8B, CYTH2, COL4A2-AS2, CIROZ, MIDN, PAK1IP1, OARD1, NFYA, C6orf52, PBRM1,
GNL3, CHD6, FAM47E-STBD1, FAM47E, ETS2, FIGLA, GXYLT2, VCX3A, TMEM260, LRMDA, PRRC2A, AIF1, APPL2, TMEM132B, MUC20, GADD45A, PRR5L, KIAA0930, IL17REL, MEGF9, DICER1, ANGPT2, PKNOX2, CADPS2, SMC4,
IFT80, HNRNPUL1, FAM120B, CYP4F3, HSPA13, CDH26, AMY1C, AMY1B, AMY1A, POMGNT1, PLS1, TP53INP1, B3GLCT, NRG1, ST8SIA5, ITPRIP, CCDC200, RIPPLY3, SPATA31D4, ACSL1, TBC1D10B, MYL11, CCN2, LRRN1, SPHK1

Factor: SOX1 (SRY-box transcription factor 1)
